Organism: Homo sapiens
Source: MSigDB 2026.2.Hs, GO molecular function

Members (11):
- AKR1B15 (aldo-keto reductase family 1 member B15)
- AKR1C1 (aldo-keto reductase family 1 member C1)
- AKR1C2 (aldo-keto reductase family 1 member C2)
- AKR1C3 (aldo-keto reductase family 1 member C3)
- AKR1C4 (aldo-keto reductase family 1 member C4)
- DHRS1 (dehydrogenase/reductase 1)
- HSD17B1 (hydroxysteroid 17-beta dehydrogenase 1)
- HSD17B12 (hydroxysteroid 17-beta dehydrogenase 12)
- HSD17B3 (hydroxysteroid 17-beta dehydrogenase 3)
- HSD17B6 (hydroxysteroid 17-beta dehydrogenase 6)
- SRD5A2 (steroid 5 alpha-reductase 2)

Gene set: GOMF_TESTOSTERONE_DEHYDROGENASE_NADPPLUS_ACTIVITY
testosterone dehydrogenase (NADP+) activity
Exact source: GO:0047045
